# Car9

Organism: Mus musculus
Source: miEAA, miRTarBase mature

microRNAs (13):
mmu-miR-10a-5p mmu-miR-10b-5p mmu-miR-1195 mmu-miR-1199-5p mmu-miR-1896 mmu-miR-1955-5p mmu-miR-3082-5p mmu-miR-3089-5p mmu-miR-3090-3p mmu-miR-3099-3p mmu-miR-339-5p mmu-miR-706 mmu-miR-759
